Transcription factor: ZNF282 (zinc finger protein 282)
Species: Homo sapiens
Database: ChEA3 tissue library, urinary
Content: genes co-expressed with the factor in samples of this tissue

Co-expressed genes (300):
SMIM45, MNX1, MAPK8IP2, SCAF1, MBD3, ISL2, HMX1, FOXO3B, ZC3H4, KIF26A, PRRC2A, INSM1, LRFN1, ZNF574, TBL3, FOXB1, EPHA8, LRP3, TUBBP1, ARHGDIA, URB2, RP11-578F21.10, ZNF598, FSCN1P1, RP11-2C24.5,
TCAF1P1, FBXL19, ZNF687, MAP3K10, GBX2, ZNF703, FASTK, RPL4P5, RP11-424C20.2, CTU1, AJM1, XRCC3, AC003006.7, DUS3L, E2F1, ZNF787, POLD1, SBF1, KMT2B, PBX2P1, TIGD5, CTB-33G10.1, FKBP4P6, EIF4A1P7, NPM1P14,
FEM1AP2, DHX37, PRR12, CERS1, ATP1A3, RP11-627K11.1, CHERP, FZD9, SLC25A1P3, EEF1A1P2, ZNF646, CTD-2571E19.3, GAPDHP2, CASKIN1, YY1, EDC3, TUBB8P4, SKI, DDX54, NXT1P1, PKNOX2, CAPN15, NOC2L, PKD1P6, P2RY11,
KRT18P17, NBPF17P, LRRC47, CSK, RPL27AP5, WIZ, SETD1A, MED26, ACTBP8, TLX3, MAP1S, EEF1GP5, AC002069.5, PROB1, HCFC1, LMTK1, DHX34, RPSAP46, RP11-90H3.1, RPS26P28, AC037459.4, FAM90A14, NLE1, NTN3, ADIPOR1P2,
RNPS1P1, RP11-125H8.1, PRR18, GTPBP3, HASPIN, GNG13, METTL8P1, RPS2P6, DNAAF5, GBP1P1, HMGB2P1, GJD2, TBPL2, DHX30, FOXD1, PHB1P11, RPL7P54, ESRRAP1, PRR7, H2AC3P, GSC2, PHB1P3, AP000354.2, EN2, GEMIN4,
PAK4, GJC2, TWNK, PRELID3BP6, RAVER1, UTF1, RPSAP4, RP11-12D5.5, MAZ, RBM20, ADAT3, ELK2AP, NF1P5, CTD-2375G15.1, RP11-710M11.1, RP3-347M6.2, CCDC166, SUV39H1, TMEM201, AC009299.5, SP9, BICC1, AC003002.4, CHCHD2P6, ZNF536,
FCGR2A, RP11-254A17.1, DPF1, IRF2BP1, SOCS7, CBX6, PELP1, RPL7AP73, KCTD15, RPSAP2, TNRC18P3, AC093698.1, CDT1, JPH3, FRAT1, RP11-476M19.1, BSN, NKX2-4, SAMD1, FAM90A5, PANK4, SETD1B, AC012354.8, DAXX, KDM5C,
NELFB, TLE3, BCORL1, DNAJB5P1, ATP5MF-PTCD1, BCOR, ZNF142, FNDC8, EEF1A1P8, INTS5, RP11-561B11.1, RP11-206P5.2, ETF1P1, CEP57L1P1, RPS2P48, RP11-41L14.1, RCC2P7, UBE2O, RGS9BP, ATF4P4, PAICSP6, NPTX1, JPH1, ZIC2, RP11-528A10.1,
HIC2, HSPA8P8, ZNF777, MIEF1, FBRS, SDK2, TUBBP10, AC006538.4, NKX3-2, RP11-289I10.2, PPP1R26P1, ZBED4, APC2, E2F2, FBRSL1, HMGB1P48, HERC2P10, PHF13, DOT1L, FEV, CPLANE2, RBM10, RSPH6A, ZXDA, RP5-1107A17.2,
CDC42SE1, FBXL14, FKRP, LMTK2, TRIM28, KSR1P1, CIC, RP1-309K20.6, BRSK2, RP11-395C17.1, NACC1, CDC20P1, POLG, CTD-2033A16.2, RBM15B, AC103564.6, ESPL1, DLX4, YAP1P1, BAK1P2, KHSRP, RP11-454K7.2, TCF3, B3GALT6, AC129492.1,
RPL9P18, LHFPL4, AXIN1, TNRC18, PARP1P1, NOXO1, ATP13A2, ENTR1, GUCA1B, RP3-337H4.6, RP11-889L3.1, SENP3, SH2B2, PPRC1, GRK6, AGAP3, RP11-545M17.3, MKNK2P1, XRCC6P5, TMEM105, HRK, RP11-778D9.4, ASPNAT, ENTREP3, LRFN3,
RP11-227D13.2, AARS2, GATAD2A, PLK1, BTF3P4, TUBB8P8, AFG2B, NBPF25P, POLRMT, ZNF807P, TAF5L, RP11-335F8.2, RP11-261C10.7, MYBBP1A, RP3-469D22.1, PRRT4, KIF4B, SCRIB, HNRNPFP1, RP11-278L15.6, RPS2P52, KCNC1, RP11-261C10.8, ZNF212, TTLL12
